Organism: Homo sapiens
Source: miEAA, miRTarBase mature

microRNAs (10):
hsa-miR-210-5p, hsa-miR-3675-3p, hsa-miR-370-3p, hsa-miR-4695-3p, hsa-miR-6769a-3p, hsa-miR-6801-3p, hsa-miR-6810-3p, hsa-miR-6893-3p, hsa-miR-8075, hsa-miR-93-3p

microRNA set: SCN7A
